Organism: Danio rerio
Source: FishEnrichr library Phenotype GeneRIF
Set type: genes linked to the term through PubMed papers that mention both

Genes (15):
- cdh5 (cadherin 5)
- irf8 (interferon regulatory factor 8)
- LOC101885606 (uncharacterized LOC101885606)
- mmp2 (matrix metallopeptidase 2)
- mmp9 (matrix metallopeptidase 9)
- pdgfra (platelet-derived growth factor receptor, alpha polypeptide)
- pdgfrb (platelet-derived growth factor receptor, beta polypeptide)
- rspo1 (R-spondin 1)
- spi1b (Spi-1 proto-oncogene b)
- tgfb1a (transforming growth factor, beta 1a)
- tgfb1b (transforming growth factor, beta 1b)
- tgfb3 (transforming growth factor, beta 3)
- vegfaa (vascular endothelial growth factor Aa)
- vegfc (vascular endothelial growth factor c)
- wnt16 (wingless-type MMTV integration site family, member 16)

Gene list: dorsal aorta
